Factor: NFYC (nuclear transcription factor Y subunit gamma)
Organism: Homo sapiens
Source: ChIP-Atlas target genes
Method: ChIP-seq peaks within 1 kb of the transcription start site, averaged over public experiments; at most 1,000 genes are listed

Genes ranked by mean peak score (1000):
RBM42, ARRDC4, CYCS, ATP5F1B, AK2, CHLSN, ZNF774, SF3B5, RPL9, LIAS, RAB5B, TFPT, PRPF31, PPWD1, CENPK, EVI5L, TTBK2, GLCCI1, XAB2, ABHD2, DNM2, GATAD2A, ZSWIM4, CHCHD6, TP53BP1,
OS9, ZNF654, CGGBP1, SPSB3, ERCC2, SNRPF, MANF, LTN1, PRRC2B, MPV17L2, PWWP2A, PCLAF, FBH1, ANKRD16, TICRR, RAD54L, FLAD1, IARS1, SARNP, PROSER3, ORMDL2, HSPB6, ZNF574, CEP131, ZBTB9,
SPAG7, RBM27, CCDC77, RAB3A, GID4, ATPAF2, YJU2, ACAP2, AP3M2, TMTC4, ZWINT, LAMTOR4, PODNL1, DCAF15, RECQL, GOLT1B, TMEM183A, ALKBH7, DDX19B, SRP9, PSMD4, LZTFL1, GOT1, EDF1, RBM48,
PEX1, DDX49, COPE, ZMYM2, NF2, ERAP1, CCNA2, DIAPH3, SP1, POGLUT2, BIVM, FAAP24, CEP89, FMNL3, ZNF691, SPRYD3, PRKACA, TOM1L2, DRC3, SPC25, TDRKH, DYNLL1, TRAFD1, TMEM161A, LMAN2,
MMUT, FDXR, CENPQ, BMAL1, TULP3, CANX, HYCC1, INTS3, KCNAB2, CCDC66, NCDN, KIAA0319L, HNRNPAB, ATAD3B, CFAP43, NCOA2, GLRX5, FRMD5, CWF19L1, RPL18A, VEZT, FGD6, RWDD1, ANAPC5, RAB5C,
QTRT2, CCDC191, SAP30L, MTFR2, TMEM160, MORN4, ZDHHC16, EXOSC1, COQ7, TESK2, NEK10, ZFYVE21, XRCC3, HACL1, BTD, STARD3NL, ZNF687, TTC16, PTRH1, PPIP5K1, TMEM217, TBC1D22B, LINC02210-CRHR1, CYTH2, ZFAND2A,
FDPS, ZBTB3, CALR3, C19orf44, SHKBP1, MED24, ACTL6A, AARS1, RFX1, ZSCAN32, ZNF174, WDR53, PIN1, FBXO45, RPLP0, KANSL1, MRTFA, ATF7-NPFF, ATF7, CNEP1R1, KIF1B, BAZ1B, KLHDC10, JPT2, DAPK3,
NFATC2IP, ADD1, LRCH4, FBXO24, ZMYM5, VCP, SLC25A42, SCAI, CKAP5, G3BP1, JUP, PRR14, EIF5, RAB8A, ZNF564, H2AZ2, PCNX3, MVD, YJU2B, TOM1, POC5, COQ8A, STK40, MPHOSPH8, TSACC,
RSBN1L, CCT3, SGO1, RHPN1, FAM222B, EXOC4, BPGM, MTMR12, C7orf57, BBX, METTL17, RTN4, TXNIP, ZNF773, XRRA1, SPCS2, TUBB4B, PRC1, NARS1, ZSCAN20, USF3, RFX2, ZSWIM1, SLC26A2, METTL13,
STT3A, MEAK7, MSMO1, CREB3L3, ACYP1, CCNL2, TPD52L2, YIF1A, ILF2, ERI3, KCTD2, ATP5PD, DDA1, SIRT2, NFKBIB, TTLL11, SLC25A19, PAF1, ZNF77, INPP5B, DDX39A, RGS9BP, ANKRD27, TCF3, EIF2AK3,
C2orf42, CTNNBL1, TTLL5, ERG28, ZNF526, HLTF, DEDD2, RPUSD3, FANCF, HNRNPC, FAM204A, YBX1, SRPRA, NR3C2, MPZL1, ZNF211, PPIA, AGPAT5, FICD, GHITM, CDC25C, DCAF7, CHD6, TCERG1, SMDT1,
ELOC, TRAF2, TECPR1, NRDC, ATP6AP1, ZNF8, SNRNP25, POLR3K, OSBP, MLLT1, PGAP2, ZNF417, ABCB8, PDP2, LMTK2, FHIT, ANP32A, ETF1, THAP5, DNAJB9, UBE2C, WDR25, WARS1, NOL6, HSPA5,
TCF19, CHCHD2, CCHCR1, ARID4A, CCNB1, RNF34, CDC20, HGS, ARL16, PTPDC1, ANP32E, HBP1, RTN4IP1, QRSL1, ZMAT2, ZNF66, ZNF776, EIF4A1, ZNF138, MTR, TBCCD1, DNAJB11, ATP5MC1, FRYL, ZNF436,
TYK2, CNPY3, ANKRD54, SORT1, RARS2, ORC3, GOLPH3L, TUSC2, TMPO, SSR3, HIBADH, RBM14-RBM4, RBM14, PRADC1, CCT7, FER, PCYOX1L, DNAAF3, CENPF, DNAJB5, RAB40B, ZC3H6, NUCB2, UBE2T, AFG2B,
GATM, IMMP1L, ELP4, UGP2, CENPA, TRIM9, CHAF1A, ZNF419, FBXO8, CHD8, CEP44, PSMA5, PPP2R5E, FAM32A, ZNF17, KANSL2, RBM6, PDE6D, COPS7B, BUB1, NUMB, WBP1L, CALU, PACSIN2, KBTBD8,
FYN, CCDC137, GTPBP1, POLR1H, MTOR, ATG9A, ANKZF1, COPZ1, KANK3, RAB4B, PMF1-BGLAP, PMF1, TMEM38A, SMIM7, DCUN1D4, WHAMM, RCL1, TMEM45A, TNKS, BRPF3, LAPTM4A, HOXA4, ALKBH3, CYB5A, PHPT1,
USP16, ZSWIM3, ACOT8, TTK, WDTC1, LMBR1L, RPL13A, LUC7L2, MAP3K7, RFWD3, SPATC1L, MAF1, OSCP1, ZNF724, UNG, RTRAF, SFPQ, CEP164, UACA, DROSHA, C5orf22, VPS4B, MAGI3, LENG1, AEN,
GLO1, ZNF628, PLPBP, HAPSTR1, ANKRD39, TPST1, GTF2IRD2B, YWHAB, TEPSIN, NDUFAF8, PHF14, MED30, ZNF626, ELAC2, PNKD, C22orf39, AAMP, SLC25A25, NAIF1, BLM, MPND, MRPL28, UVRAG, RPL36AL, MGAT2,
CYLD, OTUB2, HINFP, ABCF2, SPTLC2, ASPM, L3MBTL2, MTMR4, ZNF493, THAP9, SEC31A, ABL1, IPO11, TIMM50, DLGAP5, IP6K1, CEP41, EFCAB14, RNF13, STIP1, GPR108, CAT, ZNF324B, CKS2, ZNF443,
PDK2, IVD, ZNF416, RABL3, GTF2E1, NLK, MSTO1, SLX1B, SLX1A, BOLA2B, BOLA2, TOP2B, SCFD2, CDC23, DICER1, ZNF430, CCDC61, NUCKS1, GINS2, KIF18B, ARL13B, CALR, PARS2, BBS12, SLC39A3,
RMI1, HNRNPK, ARL4A, ZNF714, FAM117A, RBX1, YWHAQ, ARAF, TEDC1, GOLGB1, ZNF772, MPRIP, PNPO, PHB1, HERC3, LOC101927572, ALKBH6, STK11, TMA7, MSANTD4, CCDC51, BOLA2-SMG1P6, BET1, AP2A1, PTBP1,
PLCL1, EIF3F, CEP68, DAZAP2, SPC24, HMGCS1, OGFOD1, NUDT21, USP42, RPS6KA5, DGLUCY, TK1, OSBPL9, WDR45, KAT7, LIN37, ACTR1B, PDXP, TMEM60, PHTF2, TMEM94, ANKHD1-EIF4EBP3, ANKHD1, AKAP13, MRPS30,
FAM185A, PEF1, P4HB, HSP90B1, BRAP, ACAD10, SP2, TIMM17A, HSCB, CHEK2, CHCHD3, ADIPOR2, TRMT1, PPP5D1P, CALM3, GINS4, KLHL25, ETV5, KAT6B, HNRNPR, ISOC2, CNOT1, AKTIP, GTPBP6, KMT5C,
TPCN1, DRC10, GBF1, KDM4B, ZNF107, LCMT1, ARHGAP19, JPT1, LCA5, PGBD4, EMC7, ZNF587, TOP2A, PGD, RAB11B, PHF5A, ARL6IP1, ACO2, WDCP, TMEM184C, ONECUT2, ZNF555, MRPL41, MED13, FKBP8,
RRBP1, CEP152, SDF2L1, ORC2, RUVBL1, RNF6, MCM10, PGP, PARPBP, NUP37, MVK, MLH1, EPM2AIP1, PDCL, MARCHF2, DCTN4, ATP6AP2, RNF181, RRN3, NDUFB3, HYCC2, TASP1, GATAD2B, HSPA2, HMGB1,
ZNF91, TXNDC16, GPR137C, ARL17B, ARL17A, NUDT2, KIF24, CIC, NUS1, FAM76A, CAMTA1, PSAT1, ACBD4, WAPL, TMEM218, KLF5, SLC35B1, RGMB, DCAF4, CDKN2D, NFYC, TRAPPC11, RWDD4, CCNB2, MNS1,
GINS1, CDC25A, ZNF143, UPRT, RBM8A, RAD51B, ATRIP, TMEM42, PANK2, ESPL1, ZFAND4, NEMP1, MON1B, FAM111B, NCBP2AS2, NCBP2, SELENOI, PMS2, AIMP2, ADGRF3, LARS1, TMEM53, PPOX, ARMH1, KIF14,
HMGCR, RUVBL2, GYS1, NMNAT1, LZIC, STIL, CHMP4A, TPP2, SUN1, MRPL4, SLC25A3, C16orf95, TMEM256, CDKN3, IER5L, CKAP2L, SLC35E1, SFXN3, PDZD7, SQLE, DHRS7B, AIRIM, PRR13, DOLPP1, UTP11,
CABIN1, BUB3, MCM3, TMX2, MED19, UBALD2, KMT5A, CREB3L2, NPC2, ISCA2, ATAD3A, DDOST, ATP7B, ALG11, HDGFL2, MYH10, MRPL37, CYB5R5, ZNF44, LENG8, MTRR, FASTKD3, ALKBH5, TCTN3, RNF26,
NABP2, SAP30BP, RECQL5, PRDM11, PDIA6, STARD7, SLC15A4, ZNF680, KHSRP, ENO1, CEP192, PRPF8, VRK1, IFFO1, RALGAPA2, MBIP, WASF2, PAN2, NAP1L4, SP3, SOD2, HRAS, PPP2R5A, KLF6, UBN1,
GLYR1, ARMC1, NDUFAF2, ERCC8, ATP5IF1, YPEL2, OGDH, STAT1, MAP4, HOMEZ, VBP1, MSH2, NUDT16, TPX2, PPP1R3F, PISD, MAMSTR, VIRMA, PMS1, ORMDL1, MYH9, NARF, SHC1, GRPEL1, CKS1B,
PDIA4, TMEM170A, KCTD9, CDCA2, SZT2, MRPL34, MED8, ABHD8, MAP3K3, ENSA, ELMO2, SLC33A1, NGDN, TSPAN31, HEXIM2, RMI2, WIPI1, SS18L2, RAP2A, VPS26B, NCAPD3, MZT1, RIMOC1, BORA, PRDM2,
MXI1, TROAP, SPRING1, RNFT2, ZNF549, INCENP, CIT, TSLIG3C, ACAT2, CREBRF, STPG1, NIPAL3, RRP9, PARP3, EHBP1, NSMCE1, GTSE1, HDAC4, ZNF584, THG1L, LIN52, LAS1L, ALDH6A1, SELENOO, POLRMT,
SARS2, MRPS12, GAN, PLEKHH2, TRMT6, MCM8, SMARCA2, MORC2, FNBP4, ABCA7, WTAP, SAMM50, TTF2, TOMM40, NFE2L1, UBP1, EEF1E1, CSE1L, MACO1, KIFC1, GMPPB, MEX3C, IMP3, CFAP20, AP5Z1,
MIIP, E2F1, ZNF273, SCOC, TDP1, EFCAB11, ZNF92, MAP3K14, OXSR1, DPP3, MCM5, HSD17B12, LRRC45, CENPX, YIPF4, EPB41, FUT8, MATCAP1, MIEF2, CEP20, RPN2, MROH8, ASL, SACK1D, PSMC3IP,
POLG, CDK5RAP3, TMEM120A, PALB2, DCTN5, MCCC1, RBM4, TBL3, TMEM97, PAIP2B, RSPRY1, PSME3IP1, MFSD12, ZBED5, NSDHL, DNAJC14, CETN2, MAML1, COPS3, ZNF823, SEC23B, SMOC1, SETD3, CCNK, FOXK2,
TANGO2, PYCR2, NR2C2, ARVCF, TDG, GNA12, PSPH, NPAS4, CCT6A, ZNF688, ACTR2, C9orf85, ABHD17B, DHCR7, DNAAF8, ANKS3, HNRNPLL, IL6ST, BRIP1, ZDHHC24, ACTN3, MOSPD3, RECQL4, LRRC14, BCAS3,
ACTR1A, SFXN5, ID2, TSPAN15, B2M, LSM4, HIF1A, SIVA1, WDR6, RPAIN, NUP88, CCDC102A, MORN2, DHX57, CNNM3, SLC25A28, ADRM1, GGCT, WRAP73, FBXO5, PDCD11, FAM161A, ATP5MK, WFS1, PGK1,
HGH1, XRCC4, TMEM167A, CNOT6, TFCP2, TNRC6B, KCTD7, SAXO6, KPNB1, SLC30A6, EHD4, NUCLEOLIN, KATNB1, ZNF737, MORF4L2, DPF1, ZCCHC17, SNRNP40, GET3, HAGH, FAHD1, BICD2, ZFAND6, KBTBD3, AASDHPPT,
SREBF2, PHF6, MYLIP, SGO2, NXT1, NCK1, C10orf143, TBC1D10B, RERE, MYL11, ZNF805, PER2, UBE2F, RNF5, AGPAT1, ROGDI, GALT, FDFT1, IFT140, CRAMP1, HNRNPL, CENPM, AGFG2, DYNLRB1, CNOT3
